positive regulation of RNA splicing
Xenopus laevis, Gene Ontology annotations

Any process that activates or increases the frequency, rate or extent of RNA splicing.

Identifier: GO:0033120
Parent terms: is a positive regulation of gene expression; is a regulation of RNA splicing
Regulates: positively regulates RNA splicing
Child terms with annotated genes: positive regulation of mRNA splicing, via spliceosome (3)
Aspect: biological process
Evidence codes: IEA electronic annotation; ISS sequence or structural similarity

Genes annotated directly (2):
- pik3r1.S (phosphoinositide-3-kinase regulatory subunit 1 S homeolog): acts upstream of or within, ISS
- rbm22.S (RNA binding motif protein 22 S homeolog): acts upstream of or within, ISS

Genes annotated directly: acts upstream of or within, IEA (4):
ern1.L ern1.S ern2.L ern2.S

Further genes annotated to more specific terms (3):
celf3.L, celf3.S, rbmx.S
